Organism: Bos taurus
Source: Gene Ontology annotations
Aspect: cellular component
Evidence codes: IEA electronic annotation; ISS sequence or structural similarity

Genes annotated directly (4):
- CCDC47 (coiled-coil domain containing 47): located in, ISS; IEA
- MACO1 (macoilin 1): located in, IEA; ISS
- ZC3H12A (zinc finger CCCH-type containing 12A): located in, ISS; IEA
- TMEM97 (transmembrane protein 97): located in, ISS; IEA

Genes annotated directly: located in, IEA (4):
- PI4KB (phosphatidylinositol 4-kinase beta)
- PIGA (phosphatidylinositol glycan anchor biosynthesis class A)
- PLOD1 (procollagen-lysine,2-oxoglutarate 5-dioxygenase 1)
- SUCO (SUN domain containing ossification factor)

Further genes annotated to more specific terms (12):
- SEC61A2 (SEC61 translocon subunit alpha 2)
- RPS28 (ribosomal protein S28)
- SEC61A1 (SEC61 translocon subunit alpha 1)
- SRPRB (SRP receptor subunit beta)
- RPS26 (ribosomal protein S26)
- SEC61G (SEC61 translocon subunit gamma)
- SRPRA (SRP receptor subunit alpha)
- ALG5 (ALG5 dolichyl-phosphate beta-glucosyltransferase)
- RPS29 (ribosomal protein S29)
- SEC61B (SEC61 translocon subunit beta)
- ARL6IP1 (ADP ribosylation factor like GTPase 6 interacting protein 1)
- RPL27 (ribosomal protein L27)

GO term: rough endoplasmic reticulum membrane
The lipid bilayer surrounding the rough endoplasmic reticulum.
Identifier: GO:0030867
Synonyms: RER membrane; rough ER membrane
Parent terms: is a endoplasmic reticulum membrane; is a bounding membrane of organelle; part of rough endoplasmic reticulum
Child terms with annotated genes: signal recognition particle receptor complex (2); translocon complex (5); cytoplasmic side of rough endoplasmic reticulum membrane (5)
